MP_ABNORMAL_CRANIAL_GANGLIA_MORPHOLOGY
Mus musculus, MSigDB 2026.2.Mm, Mammalian Phenotype Ontology

any structural anomaly of the groups of nerve cell bodies associated with the twelve cranial nerves

Exact source: MP:0001081

Members (175):
2210408I21Rik, Adgrv1, Aldh1a2, Ap3d1, Apoe, Arhgap35, Arsa, Atf2, Atp2b2, Atp8a2, Atp8b1, B2m, B9d2, Bdnf, Bfsp1, Brd2, Cacna1d, Casp3, Casr, Cdh23, Cdk6, Chd7, Chrd, Chtop, Cited2,
Clca1, Clic5, Clrn1, Col2a1, Col4a2, Crkl, Csk, Cst3, Ctsd, Cyp26a1, Cys1, Dlx5, Dnm2, Dst, Efnb1, Efnb2, Egr2, Elmod1, Erbb2, Erbb3, Erbb4, Espn, Eya1, Fbxo2, Fgf3,
Fgfr2, Folr1, Foxc1, Foxi3, Gabra5, Gabrb2, Gabrb3, Gata3, Gbx2, Gdnf, Gfi1, Gfra1, Gli3, Gpx1, Grxcr1, Hipk2, Hoxa1, Hoxb2, Hpn, Hr, Ids, Idua, Igf1, Kcne1, Kcnj10,
Kcnq1, Kdr, Kifbp, Kit, Kmt2a, Ldhb, Lhfpl5, Lmx1a, Loxhd1, Lypd6, Man2b1, Map1b, Marveld2, Mcoln3, Mecom, Med1, Med23, Meis2, Mif, Morc2a, Mpv17, Mycn, Myo15a, Myo6, Myo7a,
Ndp, Nedd4, Neurog1, Neurog2, Nfkb1, Ngfr, Notch1, Npc1, Nr2f1, Nrg1, Nrtn, Ntf3, Ntf5, Ntrk1, Ntrk2, Ntrk3, Otop1, Otx2, Panx2, Pax2, Pcdh15, Phex, Phox2a, Phox2b, Pjvk,
Polb, Polg, Pou4f1, Pou4f3, Prdm12, Prps1, Ptch1, Ptk7, Rap1gds1, Rb1, Rdh10, Rgn, S1pr2, Scarb2, Scube1, Shh, Six1, Slc12a2, Slc12a6, Slc12a7, Slc17a8, Slc26a4, Slc26a5, Slc44a2, Slc4a7,
Slc7a8, Slc9a1, Slitrk6, Sod1, Sostdc1, Sox10, Srrm4, Sun1, Synj2, Tbx1, Tbx10, Tcof1, Tfap2a, Tgfb2, Tmc1, Tmie, Tmprss3, Tmtc4, Tomt, Trp73, Tub, Ush1c, Usp53, Vac14, Zic5
